Organism: Mus musculus
Source: Alliance of Genome Resources curated wild-type expression (part 1 of 5)
Aspect: anatomical structure

Genes expressed here (2614):
- 4921524J17Rik (RIKEN cDNA 4921524J17 gene): (TS23, RNA in situ) PMID:21267068
- 4930555G01Rik: (TS23, RNA in situ) PMID:21267068
- 4933427D14Rik (RIKEN cDNA 4933427D14 gene): (TS28, knock-in reporter) PMID:24194600
- A530020G20Rik: (TS23, RNA in situ) PMID:21267068
- Aadac: (TS22, RNA in situ) PMID:14681479
- Aass: (TS22, RNA in situ) PMID:14681479
- AB124611: (TS28, knock-in reporter) PMID:24194600
- Abca3: (TS28, knock-in reporter) PMID:24194600
- Abca8b: (TS28, knock-in reporter) PMID:24194600
- Abcc4 (ATP-binding cassette, sub-family C member 4): (TS22, RNA in situ) PMID:14681479
- Abcc9: (TS22, RNA in situ) PMID:14681479
- Abcf2: (TS22, RNA in situ) PMID:14681479
- Abcg1: (TS28, RT-PCR)
- Abcg2: (TS28, knock-in reporter) PMID:24194600
- Abhd17c: (TS23, RNA in situ) PMID:21267068
- Abi1: (TS28, RT-PCR)
- Abi3bp: (TS28, knock-in reporter) PMID:24194600
- Abracl: (TS22, RNA in situ) PMID:14681479
- Acaa2: (TS22, RNA in situ) PMID:14681479
- Acaca (acetyl-Coenzyme A carboxylase alpha): (TS23, RNA in situ) PMID:21267068; (TS22, RNA in situ) PMID:14681479
- Acad8: (TS22, RNA in situ) PMID:14681479
- Acad9: (TS22, RNA in situ) PMID:14681479
- Acadl: (TS22, RNA in situ) PMID:14681479
- Acadm: (TS22, RNA in situ) PMID:14681479; (TS28, knock-in reporter) PMID:24194600
- Acadsb: (TS22, RNA in situ) PMID:14681479
- Acat2: (TS28, knock-in reporter) PMID:24194600; (TS22, RNA in situ) PMID:14681479
- Ace: (TS28, RT-PCR)
- Ache: (TS28, RT-PCR) PMID:28973166; (TS28, RT-PCR)
- Ackr3 (atypical chemokine receptor 3): (TS23, RNA in situ) PMID:21267068
- Ackr5: (TS28, knock-in reporter) PMID:24194600
- Acly: (TS22, RNA in situ) PMID:14681479
- Acot1: (TS23, RNA in situ) PMID:21267068; (TS22, RNA in situ) PMID:14681479
- Acot2: (TS22, RNA in situ) PMID:14681479
- Acot4: (TS28, knock-in reporter) PMID:24194600
- Acp1 (acid phosphatase 1, soluble): (TS22, RNA in situ) PMID:14681479
- Acsbg1: (TS22, RNA in situ) PMID:14681479
- Acsl1: (TS22, RNA in situ) PMID:14681479; (TS23, RNA in situ) PMID:21267068
- Acsl3: (TS22, RNA in situ) PMID:14681479
- Acsl4: (TS22, RNA in situ) PMID:14681479
- Acsl5: (TS23, RNA in situ) PMID:21267068; (TS22, RNA in situ) PMID:14681479; 1 more
- Acsm2: (TS28, knock-in reporter) PMID:24194600
- Acss1: (TS22, RNA in situ) PMID:14681479
- Acta1: (TS28, RT-PCR) PMID:28973166; (TS28, RT-PCR)
- Acta2: (TS28, RT-PCR) PMID:28973166; (TS21, immunohistochemistry) PMID:26742650; 2 more
- Actc1: (TS22, RNA in situ) PMID:14681479
- Actg1: (TS28, knock-in reporter) PMID:24194600
- Acvr1 (activin A receptor, type 1): (TS28, knock-in reporter) PMID:24194600
- Acvr1b: (TS20, RNA in situ) PMID:7577669; (TS23, RNA in situ) PMID:21267068
- Acvrl1: (TS28, knock-in reporter)
- Ada: (TS28, RT-PCR)
- Adam11: (TS28, RNA in situ) PMID:12088751
- Adam2: (TS28, RT-PCR)
- Adam23 (a disintegrin and metallopeptidase domain 23): (TS28, knock-in reporter) PMID:24194600
- Adam26a: (TS28, knock-in reporter) PMID:24194600
- Adam28: (TS28, RT-PCR) PMID:11867223; (TS23, RNA in situ) PMID:21267068; 1 more
- Adamts1: (TS22, RNA in situ) PMID:14681479
- Adamts15: (TS28, knock-in reporter) PMID:24194600
- Adamts9: (TS28, knock-in reporter) PMID:24194600
- Adamtsl5: (TS28, knock-in reporter) PMID:24194600; (TS22, immunohistochemistry) PMID:23010571
- Adar: (TS22, RNA in situ) PMID:14681479; (TS28, knock-in reporter) PMID:24194600
- Adat1: (TS22, RNA in situ) PMID:14681479
- Adck2: (TS28, knock-in reporter) PMID:24194600
- Adcy1: (TS28, knock-in reporter) PMID:24194600; (TS22, RNA in situ) PMID:14681479
- Adcy2: (TS22, RNA in situ) PMID:14681479
- Adcy3: (TS22, RNA in situ) PMID:14681479
- Adcy4: (TS28, RT-PCR)
- Adcy5: (TS28, RT-PCR); (TS22, RNA in situ) PMID:14681479
- Adcy6 (adenylate cyclase 6): (TS28, knock-in reporter) PMID:24194600
- Adcy7: (TS22, RNA in situ) PMID:14681479
- Adcyap1r1: (TS23, RNA in situ) PMID:21267068
- Adgrd1: (TS28, RT-PCR) PMID:31202927
- Adgrg1 (adhesion G protein-coupled receptor G1): (TS23, RNA in situ) PMID:21267068
- Adgrl3: (TS28, knock-in reporter) PMID:24194600
- Adi1: (TS22, RNA in situ) PMID:14681479; (TS23, RNA in situ) PMID:21267068
- Adig: (TS28, knock-in reporter) PMID:24194600
- Adipor1 (adiponectin receptor 1): (TS28, knock-in reporter) PMID:24194600
- Adipor2: (TS28, knock-in reporter) PMID:24194600
- Adissp: (TS28, knock-in reporter) PMID:24194600
- Adk: (TS22, RNA in situ) PMID:14681479; (TS28, RT-PCR); 1 more
- Adm (adrenomedullin): (TS24, knock-in reporter) PMID:11149956
- Adm2: (TS28, knock-in reporter) PMID:24194600
- Adora1: (TS28, RT-PCR)
- Adora2b: (TS28, RT-PCR)
- Adra2a: (TS28, knock-in reporter) PMID:24194600
- Adsl: (TS22, RNA in situ) PMID:14681479
- Adss1: (TS28, RNase protection) PMID:8798436
- Adss2: (TS22, RNA in situ) PMID:14681479
- Aebp1: (TS28, knock-in reporter) PMID:24194600; (TS24, immunohistochemistry) PMID:15749083
- Afap1l2 (actin filament associated protein 1-like 2): (TS23, RNA in situ) PMID:21267068; (TS28, knock-in reporter) PMID:24194600
- Aff3: (TS22, RNA in situ) PMID:14681479
- Aff4: (TS22, RNA in situ) PMID:14681479
- Ager: (TS28, RT-PCR)
- Agk: (TS22, RNA in situ) PMID:14681479
- Agpat1: (TS28, knock-in reporter) PMID:24194600
- Agpat2 (1-acylglycerol-3-phosphate O-acyltransferase 2): (TS22, RNA in situ) PMID:14681479
- Ahcy: (TS22, RNA in situ) PMID:14681479
- Ahnak: (TS28, knock-in reporter) PMID:24194600
- AI606473: (TS22, RNA in situ) PMID:14681479
- AI837181: (TS28, knock-in reporter) PMID:24194600
- Ak2: (TS28, RT-PCR); (TS22, RNA in situ) PMID:14681479
- Ak3: (TS22, RNA in situ) PMID:14681479
- Ak4 (adenylate kinase 4): (TS22, RNA in situ) PMID:14681479
- Akap11: (TS28, knock-in reporter) PMID:24194600
- Akap8: (TS22, RNA in situ) PMID:14681479
- Akirin1: (TS23, RNA in situ) PMID:21267068
- Akt1: (TS28, RT-PCR); (TS28, western) PMID:28973166
- Alas2: (TS28, RT-PCR)
- Aldh18a1: (TS22, RNA in situ) PMID:14681479
- Aldh1a1: (TS22, RNA in situ) PMID:14681479; (TS28, western) PMID:10570467
- Aldh1a2: (TS22, RNA in situ) PMID:14681479
- Aldh1a3: (TS22, RNA in situ) PMID:14681479
- Aldh2: (TS22, RNA in situ) PMID:14681479
- Aldh3a1: (TS28, knock-in reporter) PMID:24194600
- Aldh4a1: (TS22, RNA in situ) PMID:14681479
- Aldh7a1: (TS22, RNA in situ) PMID:14681479
- Aldoa: (TS28, knock-in reporter) PMID:24194600; (TS22, RNA in situ) PMID:14681479
- Aldoc: (TS28, knock-in reporter) PMID:24194600
- Alg2: (TS28, knock-in reporter) PMID:24194600; (TS22, RNA in situ) PMID:14681479
- Alk: (TS20, RNA in situ) PMID:16458083; (TS22, RNA in situ) PMID:16458083; 6 more
- Alox15: (TS22, RNA in situ) PMID:14681479; (TS23, RNA in situ) PMID:21267068
- Alpk3: (TS28, knock-in reporter) PMID:24194600
- Alx3 (aristaless-like homeobox 3): (TS22, RNA in situ) PMID:14681479
- Amd1: (TS22, RNA in situ) PMID:14681479
- Amd2: (TS22, RNA in situ) PMID:14681479
- Amigo3: (TS28, knock-in reporter) PMID:24194600
- Amy: (TS28, RT-PCR)
- Ang: (TS28, knock-in reporter) PMID:24194600
- Ang6: (TS28, knock-in reporter) PMID:24194600
- Angptl1: (TS23, RNA in situ) PMID:21267068
- Ankfy1: (TS28, knock-in reporter) PMID:24194600
- Ankib1: (TS28, knock-in reporter) PMID:24194600
- Ano1: (TS24, RNA in situ) PMID:18729231; (TS22, RNA in situ) PMID:18585372; 1 more
- Anp32a: (TS22, RNA in situ) PMID:14681479
- Anpep: (TS22, RNA in situ) PMID:14681479
- Antkmt: (TS28, knock-in reporter) PMID:24194600
- Anxa1: (TS23, RNA in situ) PMID:21267068
- Anxa11: (TS22, RNA in situ) PMID:14681479; (TS23, RNA in situ) PMID:21267068
- Anxa5: (TS28, RT-PCR)
- Anxa8 (annexin A8): (TS23, RNA in situ) PMID:21267068
- Aoc3: (TS24, immunohistochemistry) PMID:18729210; (TS25, immunohistochemistry) PMID:18729210
- Ap1ar: (TS28, knock-in reporter) PMID:24194600
- Ap1g1: (TS28, knock-in reporter) PMID:24194600
- Ap1m2: (TS23, RNA in situ) PMID:21267068
- Ap2b1: (TS22, RNA in situ) PMID:14681479
- Ap3s2: (TS28, knock-in reporter) PMID:24194600
- Ap4e1: (TS28, knock-in reporter) PMID:24194600
- Apba2: (TS22, RNA in situ) PMID:14681479
- Apbb1: (TS22, RNA in situ) PMID:14681479
- Apbb2: (TS28, knock-in reporter) PMID:24194600
- Apc: (TS28, RT-PCR)
- Aph1a: (TS28, knock-in reporter) PMID:24194600
- Aplnr: (TS28, knock-in reporter) PMID:24194600
- Apoe (apolipoprotein E): (TS28, RT-PCR); (TS22, RNA in situ) PMID:14681479
- Apom: (TS28, knock-in reporter) PMID:24194600
- App: (TS22, RNA in situ) PMID:14681479
- Aqp1: (TS28, knock-in reporter) PMID:24194600
- Aqp12: (TS28, knock-in reporter) PMID:24194600
- Aqp4: (TS28, RT-PCR)
- Arap1: (TS28, knock-in reporter) PMID:24194600; (TS23, RNA in situ) PMID:21267068
- Arf1: (TS28, knock-in reporter) PMID:24194600
- Arf3: (TS22, RNA in situ) PMID:14681479
- Arg1 (arginase, liver): (TS28, RT-PCR); (TS22, RNA in situ) PMID:14681479; 1 more
- Arg2: (TS22, RNA in situ) PMID:14681479
- Arglu1: (TS28, RT-PCR) PMID:30698747
- Arhgap11a: (TS22, RNA in situ) PMID:14681479
- Arhgap19: (TS28, knock-in reporter) PMID:24194600
- Arhgap5: (TS22, RNA in situ) PMID:17953485; (TS22, RNA in situ) PMID:14681479
- Arhgef11: (TS28, knock-in reporter) PMID:24194600
- Arhgef12 (Rho guanine nucleotide exchange factor 12): (TS28, knock-in reporter) PMID:24194600
- Arhgef15: (TS28, knock-in reporter) PMID:24194600
- Arhgef19: (TS23, RNA in situ) PMID:21267068
- Arid1a: (TS22, RNA in situ) PMID:14681479
- Arid1b: (TS22, RNA in situ) PMID:14681479
- Arid5b: (TS16, RNA in situ) PMID:11404092; (TS17, RNA in situ) PMID:11404092
- Arih2: (TS28, knock-in reporter) PMID:24194600
- Arl4a: (TS23, RNA in situ) PMID:21267068
- Arnt: (TS25, RNA in situ) PMID:12502753; (TS23, RNA in situ) PMID:12502753
- Arnt2: (TS25, RNA in situ) PMID:12502753; (TS23, RNA in situ) PMID:12502753; 2 more
- Arpc5l: (TS28, knock-in reporter) PMID:24194600
- Arsi: (TS22, RNA in situ) PMID:20503373
- Art1: (TS28, RT-PCR); (TS22, RNA in situ) PMID:14681479
- Asb2: (TS23, RNA in situ) PMID:21267068
- Asb8: (TS28, knock-in reporter) PMID:24194600
- Ascc1: (TS23, RNA in situ) PMID:21267068
- Ascc2: (TS28, knock-in reporter) PMID:24194600
- Ascl1 (achaete-scute family bHLH transcription factor 1): (TS22, RNA in situ) PMID:14681479
- Asf1a (anti-silencing function 1A histone chaperone): (TS23, RNA in situ) PMID:21267068
- Asic4: (TS28, knock-in reporter) PMID:24194600
- Aspa: (TS22, RNA in situ) PMID:14681479
- Asprv1: (TS28, RT-PCR) PMID:16837463
- Asrgl1: (TS22, RNA in situ) PMID:14681479
- Ass1: (TS22, RNA in situ) PMID:14681479
- Atf2: (TS28, knock-in reporter) PMID:24194600
- Atf3: (TS28, RT-PCR); (TS28, knock-in reporter) PMID:24194600
- Atf6b: (TS28, knock-in reporter) PMID:24194600
- Atg13: (TS28, knock-in reporter) PMID:24194600
- Atg3: (TS28, knock-in reporter) PMID:24194600
- Atg4b: (TS28, knock-in reporter) PMID:24194600
- Atg9b: (TS28, knock-in reporter) PMID:24194600
- Atic: (TS22, RNA in situ) PMID:14681479
- Atl2: (TS23, RNA in situ) PMID:21267068
- Atm: (TS22, RNA in situ) PMID:14681479
- Atn1: (TS28, knock-in reporter) PMID:24194600
- Atp1a1: (TS22, RNA in situ) PMID:14681479
- Atp1a3: (TS22, RNA in situ) PMID:14681479
- Atp1b1: (TS22, RNA in situ) PMID:14681479
- Atp2a2: (TS28, knock-in reporter) PMID:24194600
- Atp5f1a: (TS22, RNA in situ) PMID:14681479
- Atp5mc2 (ATP synthase membrane subunit c locus 2): (TS22, RNA in situ) PMID:14681479
- Atp5mc3: (TS22, RNA in situ) PMID:14681479
- Atp5mk: (TS28, knock-in reporter) PMID:24194600
- Atp5pb: (TS22, RNA in situ) PMID:14681479
- Atp5pd: (TS22, RNA in situ) PMID:14681479
- Atp5pf (ATP synthase peripheral stalk subunit F6): (TS22, RNA in situ) PMID:14681479
- Atp5po: (TS28, knock-in reporter) PMID:24194600
- Atp6v0a4: (TS28, knock-in reporter) PMID:24194600
- Atp6v0d1: (TS28, RT-PCR)
- Atp6v1a: (TS22, RNA in situ) PMID:14681479
- Atp6v1b1: (TS28, knock-in reporter) PMID:24194600
- Atp6v1c2: (TS22, RNA in situ) PMID:14681479
- Atp6v1d: (TS22, RNA in situ) PMID:14681479
- Atp6v1h: (TS22, RNA in situ) PMID:14681479
- Atp7b: (TS23, RNA in situ) PMID:21267068
- Atrip: (TS28, knock-in reporter) PMID:24194600
- Atrn: (TS28, knock-in reporter) PMID:24194600
- AU021092: (TS28, knock-in reporter) PMID:24194600
- Aurka (aurora kinase A): (TS28, knock-in reporter) PMID:24194600
- Aurkb: (TS28, RT-PCR)
- Auts2: (TS22, RNA in situ) PMID:14681479
- Avp: (TS22, RNA in situ) PMID:17953485; (TS22, RNA in situ) PMID:14681479
- Axin2: (TS28, knock-in reporter) PMID:24194600
- Axl: (TS28, knock-in reporter)
- Azgp1: (TS28, RT-PCR)
- B3galt2: (TS28, knock-in reporter)
- B3gat2: (TS22, RNA in situ) PMID:14681479
- B3gat3: (TS22, RNA in situ) PMID:14681479
- B3gnt7 (UDP-GlcNAc:betaGal beta-1,3-N-acetylglucosaminyltransferase 7): (TS28, knock-in reporter) PMID:24194600
- Bacc1: (TS28, knock-in reporter) PMID:24194600
- Bace2 (beta-site APP-cleaving enzyme 2): (TS22, RNA in situ) PMID:14681479
- Bach1: (TS28, knock-in reporter) PMID:24194600
- Bad: (TS28, RT-PCR)
- Bag1: (TS28, RT-PCR)
- Bag3: (TS28, knock-in reporter) PMID:24194600
- Bag4: (TS23, RNA in situ) PMID:21267068
- Baiap2: (TS28, knock-in reporter) PMID:24194600
- Bak1: (TS28, RT-PCR)
- Barx2: (TS28, knock-in reporter) PMID:24194600
- Bax (BCL2-associated X protein): (TS28, RT-PCR)
- Bbox1: (TS28, knock-in reporter) PMID:24194600
- BC002059: (TS23, RNA in situ) PMID:21267068
- Bcar1: (TS28, RT-PCR)
- Bcat2: (TS22, RNA in situ) PMID:14681479
- Bckdha: (TS22, RNA in situ) PMID:14681479
- Bckdhb: (TS22, RNA in situ) PMID:14681479
- Bcl2: (TS28, RT-PCR)
- Bcl2l1: (TS28, RT-PCR)
- Bcl2l12 (BCL2 like 12): (TS28, knock-in reporter) PMID:24194600
- Bcl3: (TS28, knock-in reporter) PMID:24194600
- Bcl6: (TS28, RT-PCR)
- Bcl7b: (TS28, knock-in reporter) PMID:24194600
- Bco1: (TS22, RNA in situ) PMID:14681479
- Bcor: (TS19, RNA in situ) PMID:17344103
- Bcs1l: (TS28, knock-in reporter) PMID:24194600
- Bdh1: (TS23, RNA in situ) PMID:21267068; (TS22, RNA in situ) PMID:14681479
- Bdp1 (B double prime 1, subunit of RNA polymerase III transcription initiation factor IIIB): (TS22, RNA in situ) PMID:14681479
- Bglap3: (TS28, RT-PCR) PMID:31202927
- Bhlha9: (TS28, knock-in reporter) PMID:24194600
- Bhlhe40 (basic helix-loop-helix family, member e40): (TS28, knock-in reporter) PMID:24194600
- Bicd1: (TS28, knock-in reporter) PMID:24194600
- Bicdl1: (TS28, knock-in reporter) PMID:24194600
- Bid: (TS28, RT-PCR)
- Birc5: (TS22, RNA in situ) PMID:14681479
- Bltp1: (TS28, knock-in reporter) PMID:24194600
- Bltp2: (TS23, RNA in situ) PMID:21267068
- Bmi1: (TS23, RNA in situ) PMID:21267068; (TS22, RNA in situ) PMID:14681479; 1 more
- Bmp4: (TS22, RNA in situ) PMID:14681479
- Bmp6: (TS28, RNA in situ) PMID:2481605
- Bmp8a: (TS28, RT-PCR)
- Bmpr1a (bone morphogenetic protein receptor, type 1A): (TS22, RNA in situ) PMID:14681479
- Bnip3l: (TS22, RNA in situ) PMID:14681479
- Boc: (TS28, knock-in reporter) PMID:24194600; (TS23, RNA in situ) PMID:11891987; 2 more
- Bola1: (TS28, knock-in reporter) PMID:24194600
- Borcs6: (TS28, knock-in reporter) PMID:24194600
- Braf: (TS28, western) PMID:28973166; (TS28, RT-PCR)
- Brca1: (TS28, RT-PCR)
- Brca2 (breast cancer 2, early onset): (TS28, RT-PCR)
- Brwd1: (TS22, RNA in situ) PMID:14681479
- Btbd3: (TS28, knock-in reporter) PMID:24194600
- Btf3: (TS22, RNA in situ) PMID:14681479; (TS23, RNA in situ) PMID:21267068
- Btf3l4 (basic transcription factor 3-like 4): (TS22, RNA in situ) PMID:14681479
- Btg2: (TS28, knock-in reporter) PMID:24194600; (TS23, RNA in situ) PMID:21267068
- Btg3: (TS22, RNA in situ) PMID:14681479
- Bub1: (TS22, RNA in situ) PMID:14681479
- Bub1b: (TS23, RNA in situ) PMID:21267068; (TS22, RNA in situ) PMID:14681479
- C1galt1: (TS22, RNA in situ) PMID:14681479
- C1qb: (TS28, knock-in reporter) PMID:24194600
- C1qtnf2: (TS23, RNA in situ) PMID:21267068; (TS28, knock-in reporter) PMID:24194600
- C3ar1 (complement component 3a receptor 1): (TS28, knock-in reporter) PMID:24194600
- C9orf72: (TS28, knock-in reporter) PMID:24194600
- Ca10: (TS22, RNA in situ) PMID:14681479
- Ca12: (TS22, RNA in situ) PMID:14681479
- Ca13: (TS22, RNA in situ) PMID:14681479; (TS23, RNA in situ) PMID:21267068
- Ca15: (TS22, RNA in situ) PMID:14681479
- Ca2: (TS22, RNA in situ) PMID:14681479
- Ca3: (TS23, RNA in situ) PMID:21267068; (TS22, RNA in situ) PMID:14681479
- Ca8: (TS22, RNA in situ) PMID:14681479
- Cab39l: (TS28, knock-in reporter) PMID:24194600
- Cacna1b: (TS28, knock-in reporter) PMID:24194600
- Cacnb2: (TS28, knock-in reporter) PMID:24194600
- Cacnb3: (TS28, RT-PCR)
- Cacng4: (TS23, RNA in situ) PMID:21267068
- Cad: (TS22, RNA in situ) PMID:14681479
- Calb2: (TS28, RT-PCR)
- Calca: (TS28, immunohistochemistry) PMID:9303529
- Calcb: (TS22, RNA in situ) PMID:14681479
- Calhm1: (TS28, knock-in reporter) PMID:24194600
- Calm1: (TS22, RNA in situ) PMID:14681479
- Calm2: (TS22, RNA in situ) PMID:14681479
- Camk2a: (TS28, RT-PCR)
- Camk2b (calcium/calmodulin-dependent protein kinase II, beta): (TS28, RT-PCR)
- Camk2g: (TS22, RNA in situ) PMID:14681479
- Camk4: (TS28, RT-PCR)
- Capn8: (TS28, knock-in reporter) PMID:24194600
- Card10: (TS23, RNA in situ) PMID:21267068
- Carf: (TS28, knock-in reporter) PMID:24194600
- Cars1: (TS22, RNA in situ) PMID:14681479
- Casc3: (TS28, knock-in reporter) PMID:24194600
- Cask: (TS22, RNA in situ) PMID:14681479
- Caskin2: (TS28, knock-in reporter) PMID:24194600
- Casp2: (TS28, RT-PCR)
- Cast: (TS28, knock-in reporter) PMID:24194600
- Castor1: (TS28, knock-in reporter) PMID:24194600
- Casz1: (TS28, knock-in reporter) PMID:24194600
- Cat (catalase): (TS22, RNA in situ) PMID:14681479
- Cbfa2t2: (TS22, RNA in situ) PMID:14681479
- Cbfb: (TS22, RNA in situ) PMID:14681479
- Cblif: (TS28, RT-PCR) PMID:34391772
- Cbr1: (TS22, RNA in situ) PMID:14681479
- Cbr2: (TS22, RNA in situ) PMID:14681479
- Cbx1: (TS22, RNA in situ) PMID:14681479
- Cbx5 (chromobox 5): (TS22, RNA in situ) PMID:14681479
- Ccdc120: (TS28, knock-in reporter) PMID:24194600
- Ccdc28a: (TS28, knock-in reporter) PMID:24194600
- Ccdc88c: (TS28, knock-in reporter) PMID:24194600
- Ccdc92: (TS28, knock-in reporter) PMID:24194600
- Cck (cholecystokinin): (TS28, RT-PCR)
- Ccl8: (TS28, knock-in reporter) PMID:24194600
- Ccl9: (TS28, RT-PCR); (TS28, knock-in reporter) PMID:24194600
- Ccn1: (TS22, RNA in situ) PMID:14681479
- Ccna2 (cyclin A2): (TS28, RT-PCR); (TS22, RNA in situ) PMID:14681479
- Ccnb1: (TS28, RT-PCR); (TS28, knock-in reporter) PMID:24194600
- Ccnd1: (TS28, RT-PCR)
- Ccnd2: (TS28, RT-PCR); (TS22, RNA in situ) PMID:14681479
- Ccndbp1: (TS28, RT-PCR)
- Ccng1: (TS28, RT-PCR)
- Ccnl2: (TS22, RNA in situ) PMID:14681479
- Ccnt2: (TS28, knock-in reporter) PMID:24194600
- Ccr2: (TS28, RT-PCR)
- Ccr5: (TS28, RT-PCR)
- Cct4: (TS28, knock-in reporter) PMID:24194600
- Cd2: (TS28, RT-PCR)
- Cd22: (TS28, knock-in reporter) PMID:24194600; (TS28, RT-PCR)
- Cd247: (TS28, RT-PCR)
- Cd248: (TS28, knock-in reporter) PMID:24194600
- Cd300e: (TS28, knock-in reporter) PMID:24194600
- Cd38: (TS22, RNA in situ) PMID:14681479; (TS28, RT-PCR)
- Cd4: (TS28, RT-PCR)
- Cd40 (CD40 antigen): (TS28, RT-PCR)
- Cd44: (TS28, RT-PCR)
- Cd47: (TS28, RT-PCR)
- Cd53: (TS28, RT-PCR)
- Cd55: (TS28, RT-PCR)
- Cd55b: (TS23, RNA in situ) PMID:21267068
- Cd79b: (TS28, RT-PCR)
- Cd81: (TS22, RNA in situ) PMID:14681479
- Cd83: (TS28, knock-in reporter) PMID:24194600
- Cd8a: (TS28, RT-PCR)
- Cd8b1: (TS28, RT-PCR)
- Cd9: (TS23, RNA in situ) PMID:21267068
- Cdan1: (TS28, knock-in reporter) PMID:24194600
- Cdc14a: (TS28, knock-in reporter) PMID:24194600; (TS22, RNA in situ) PMID:14681479
- Cdc34: (TS28, knock-in reporter) PMID:24194600
- Cdc42: (TS28, RT-PCR); (TS28, knock-in reporter) PMID:24194600
- Cdc73: (TS28, RT-PCR) PMID:18212049
- Cdca5: (TS28, knock-in reporter) PMID:24194600
- Cdca7: (TS22, RNA in situ) PMID:14681479
- Cdca7l: (TS23, RNA in situ) PMID:21267068
- Cdcp1: (TS23, RNA in situ) PMID:21267068
- Cdh1: (TS28, RT-PCR); (TS24, knock-in reporter) PMID:15673570; 3 more
- Cdh10: (TS28, knock-in reporter) PMID:24194600; (TS22, RNA in situ) PMID:14681479
- Cdh11: (TS22, RNA in situ) PMID:14681479; (TS28, northern) PMID:9675053
- Cdh13 (cadherin 13): (TS22, RNA in situ) PMID:14681479; (TS22, RNA in situ) PMID:17953485
- Cdh15: (TS26, western) PMID:7605754; (TS28, northern) PMID:9675053
- Cdh19: (TS22, RNA in situ) PMID:14681479
- Cdh2: (TS22, RNA in situ) PMID:14681479; (TS20, immunohistochemistry) PMID:9240562
- Cdh20: (TS22, RNA in situ) PMID:14681479
- Cdh3: (TS22, RNA in situ) PMID:14681479
- Cdh4 (cadherin 4): (TS22, RNA in situ) PMID:14681479
- Cdh5 (cadherin 5): (TS22, RNA in situ) PMID:14681479
- Cdh6: (TS22, RNA in situ) PMID:14681479
- Cdh8: (TS22, RNA in situ) PMID:17953485; (TS22, RNA in situ) PMID:9022055; 1 more
- Cdk1 (cyclin dependent kinase 1): (TS22, RNA in situ) PMID:14681479
- Cdk14 (cyclin dependent kinase 14): (TS22, RNA in situ) PMID:14681479
- Cdk4: (TS22, RNA in situ) PMID:14681479
- Cdk5: (TS28, RT-PCR)
- Cdk5r1: (TS22, RNA in situ) PMID:14681479
- Cdk6 (cyclin dependent kinase 6): (TS28, knock-in reporter) PMID:24194600
- Cdk9: (TS28, knock-in reporter) PMID:24194600
- Cdkn1a: (TS28, knock-in reporter) PMID:24194600; (TS22, RNA in situ) PMID:14681479
- Cdkn1c: (TS22, RNA in situ) PMID:14681479; (TS28, knock-in reporter) PMID:24194600
- Cdo1: (TS22, RNA in situ) PMID:14681479
- Cdx2 (caudal type homeobox 2): (TS28, RT-PCR)
- Cebpd: (TS28, northern) PMID:12175512
- Cebpz: (TS28, RT-PCR)
- Celf3: (TS23, RNA in situ) PMID:21267068
- Cep164: (TS28, knock-in reporter) PMID:24194600
- Cep250 (centrosomal protein 250): (TS28, RT-PCR)
- Cerk: (TS22, RNA in situ) PMID:14681479
- Cers5: (TS28, knock-in reporter) PMID:24194600
- Cert1: (TS22, RNA in situ) PMID:14681479
- Ces1d: (TS23, RNA in situ) PMID:21267068
- Ces2g: (TS22, RNA in situ) PMID:14681479
- Cfap410: (TS22, RNA in situ) PMID:14681479
- Cfap68: (TS28, knock-in reporter) PMID:24194600
- Cgn: (TS28, knock-in reporter) PMID:24194600
- Ch25h: (TS28, knock-in reporter) PMID:24194600
- Chaf1b: (TS22, RNA in situ) PMID:14681479
- Chat: (TS28, RT-PCR) PMID:28973166; (TS22, RNA in situ) PMID:14681479
- Chd2: (TS22, RNA in situ) PMID:14681479
- Chd4: (TS28, knock-in reporter) PMID:24194600
- Chga: (TS28, RT-PCR)
- Chic2: (TS28, knock-in reporter) PMID:24194600
- Chkb: (TS22, RNA in situ) PMID:14681479
- Chmp4c: (TS28, knock-in reporter) PMID:24194600
- Chn1: (TS28, knock-in reporter) PMID:24194600
- Chodl: (TS22, RNA in situ) PMID:14681479
- Chrac1: (TS28, knock-in reporter) PMID:24194600
- Chrd (chordin): (TS22, RNA in situ) PMID:14681479
- Chrdl1: (TS21, RNA in situ) PMID:11118896
- Chrm2: (TS23, RNA in situ) PMID:21267068
- Chrm3: (TS22, RNA in situ) PMID:14681479
- Chrnb2: (TS22, RNA in situ) PMID:14681479
- Chst2 (carbohydrate sulfotransferase 2): (TS22, RNA in situ) PMID:14681479
- Chst3: (TS28, knock-in reporter)
- Chst4: (TS22, RNA in situ) PMID:14681479
- Chst8: (TS28, knock-in reporter) PMID:24194600
- Chtf18: (TS28, knock-in reporter) PMID:24194600
- Chuk: (TS28, RT-PCR)
- Cib1: (TS28, knock-in reporter) PMID:24194600
- Cidec: (TS28, RT-PCR)
- Cilk1: (TS28, knock-in reporter) PMID:24194600
- Cimap1d: (TS28, knock-in reporter) PMID:24194600
- Ciz1 (CDKN1A interacting zinc finger protein 1): (TS28, RT-PCR) PMID:22366453
- Ckap4 (cytoskeleton-associated protein 4): (TS28, knock-in reporter) PMID:24194600
- Ckb: (TS28, knock-in reporter) PMID:24194600; (TS23, RNA in situ) PMID:21267068; 1 more
- Ckm: (TS22, RNA in situ) PMID:14681479; (TS23, RNA in situ) PMID:21267068
- Ckmt1: (TS22, RNA in situ) PMID:14681479
- Clca3b: (TS23, RNA in situ) PMID:21267068
- Clcc1: (TS28, knock-in reporter) PMID:24194600
- Cldn1: (TS23, RNA in situ) PMID:21267068
- Cldn12: (TS28, knock-in reporter) PMID:24194600
- Cldn18: (TS28, knock-in reporter) PMID:24194600
- Cldn4: (TS23, RNA in situ) PMID:21267068
- Cldn8: (TS22, RNA in situ) PMID:14681479
- Clec3b: (TS28, knock-in reporter) PMID:24194600
- Clgn: (TS28, RT-PCR)
- Clps: (TS28, knock-in reporter) PMID:24194600
- Clpx: (TS28, knock-in reporter) PMID:24194600
- Clu (clusterin): (TS22, RNA in situ) PMID:14681479
- Cmas: (TS22, RNA in situ) PMID:14681479
- Cmtr2: (TS28, knock-in reporter) PMID:24194600
- Cnbp: (TS28, knock-in reporter) PMID:24194600; (TS28, RT-PCR)
- Cnih1: (TS22, RNA in situ) PMID:14681479
- Cnih2: (TS22, RNA in situ) PMID:14681479
- Cnih3: (TS22, RNA in situ) PMID:14681479
- Cnn1: (TS22, RNA in situ) PMID:8550594; (TS26, RNA in situ) PMID:8550594; 1 more
- Cnnm2: (TS28, knock-in reporter) PMID:24194600
- Cnot1: (TS22, RNA in situ) PMID:14681479
- Cnot6: (TS22, RNA in situ) PMID:14681479
- Cnp: (TS28, knock-in reporter) PMID:24194600
- Cnppd1: (TS28, knock-in reporter) PMID:24194600
- Cnr1: (TS28, RT-PCR)
- Cnr2: (TS28, RT-PCR)
- Cntf: (TS22, RNA in situ) PMID:14681479; (TS22, RNA in situ) PMID:17953485
- Col13a1: (TS23, RNA in situ) PMID:21267068
- Col17a1: (TS23, RNA in situ) PMID:21267068
- Col18a1: (TS22, RNA in situ) PMID:14681479; (TS28, knock-in reporter) PMID:24194600
- Col1a2: (TS28, knock-in reporter) PMID:24194600
- Col2a1: (TS23, RNA in situ) PMID:21267068
- Col4a1: (TS28, RT-PCR); (TS22, RNA in situ) PMID:14681479
- Col4a5: (TS28, knock-in reporter) PMID:24194600
- Col6a1: (TS22, RNA in situ) PMID:14681479
- Col6a2 (collagen, type VI, alpha 2): (TS28, knock-in reporter) PMID:24194600
- Col6a4: (TS23, RNA in situ) PMID:21267068
- Col6a5: (TS23, RNA in situ) PMID:21267068
- Col8a1: (TS28, knock-in reporter) PMID:24194600
- Colec12: (TS23, RNA in situ) PMID:21267068
- Commd9: (TS28, knock-in reporter) PMID:24194600
- Comt: (TS22, RNA in situ) PMID:14681479; (TS28, knock-in reporter) PMID:24194600
- Cops2: (TS22, RNA in situ) PMID:14681479
- Cops7a: (TS28, knock-in reporter) PMID:24194600
- Coq2: (TS28, knock-in reporter) PMID:24194600
- Cox10: (TS23, RNA in situ) PMID:21267068
- Cox15: (TS28, knock-in reporter) PMID:24194600
- Cox4i1: (TS22, RNA in situ) PMID:14681479; (TS28, RT-PCR)
- Cox4i2: (TS22, RNA in situ) PMID:14681479
- Cox5b: (TS22, RNA in situ) PMID:14681479
- Cox5b-ps: (TS22, RNA in situ) PMID:14681479
- Cox6a2: (TS22, RNA in situ) PMID:14681479
- Cox6c: (TS22, RNA in situ) PMID:14681479
- Cox7a2l (cytochrome c oxidase subunit 7A2 like): (TS22, RNA in situ) PMID:14681479
- Cox7c: (TS28, knock-in reporter) PMID:24194600
- Coxfa4: (TS22, RNA in situ) PMID:14681479
- Cp: (TS28, RT-PCR)
- Cpd: (TS22, RNA in situ) PMID:14681479
- Cpt2: (TS22, RNA in situ) PMID:14681479
- Cpxm1 (carboxypeptidase X, M14 family member 1): (TS22, RNA in situ) PMID:14681479
- Cpz: (TS22, RNA in situ) PMID:14681479
- Cr1l: (TS28, RT-PCR); (TS28, knock-in reporter) PMID:24194600
- Crabp2: (TS21, RNA in situ) PMID:1333403
- Cracr2a: (TS28, knock-in reporter) PMID:24194600
- Crb1: (TS22, RNA in situ) PMID:14681479
- Creld2: (TS28, knock-in reporter) PMID:24194600
- Crip1: (TS28, RT-PCR)
- Cript (cysteine-rich PDZ-binding protein): (TS28, knock-in reporter) PMID:24194600
- Crispld2: (TS28, knock-in reporter) PMID:24194600; (TS23, RNA in situ) PMID:21267068
- Crls1: (TS22, RNA in situ) PMID:14681479
- Crtc2: (TS22, RNA in situ) PMID:14681479
- Crybb3: (TS28, knock-in reporter) PMID:24194600
- Cs: (TS22, RNA in situ) PMID:14681479
- Csk: (TS28, knock-in reporter) PMID:24194600
- Csl: (TS22, RNA in situ) PMID:14681479
- Csnk2a1: (TS28, RT-PCR)
- Csrp1 (cysteine and glycine-rich protein 1): (TS23, RNA in situ) PMID:21267068; (TS23, RNA in situ) PMID:9815145; 1 more
- Cst9: (TS28, knock-in reporter) PMID:24194600
- Cstb: (TS22, RNA in situ) PMID:14681479
- Ctcf: (TS28, RT-PCR)
- Ctdsp1: (TS28, knock-in reporter) PMID:24194600
- Ctdspl: (TS28, knock-in reporter) PMID:24194600
- Ctdspl2: (TS28, knock-in reporter) PMID:24194600
- Ctf1: (TS21, immunohistochemistry) PMID:8625793; (TS23, immunohistochemistry) PMID:8625793
- Cth (cystathionine gamma lyase): (TS23, RNA in situ) PMID:21267068; (TS22, RNA in situ) PMID:14681479
- Cthrc1: (TS23, RNA in situ) PMID:21267068

Structure: esophagus
Identifier: EMAPA:16833
Parent terms: part of gut; part of foregut
Child terms with annotated genes: esophagus mesenchyme (45); esophagus epithelium (212); esophagus mesentery (8); esophagus vascular element (1); esophagus lumen (4); esophagus mucosa (217); esophagus muscularis (24); esophagus wall (3)
